Set: Prolerating trichilemmal cyst
Species: Homo sapiens
Database: Enrichr library Rare Diseases AutoRIF Gene Lists
Set type: genes associated with a disease
Resource: https://amp.pharm.mssm.edu/geneshot/

Genes (36):
- AIDA (axin interactor, dorsalization associated)
- BCR (BCR activator of RhoGEF and GTPase)
- CALB2 (calbindin 2)
- CASP3 (caspase 3)
- CD1A (CD1a molecule)
- CD34 (CD34 molecule)
- CD68 (CD68 molecule)
- CDKN1B (cyclin dependent kinase inhibitor 1B)
- CEACAM5 (CEA cell adhesion molecule 5)
- CGA (glycoprotein hormones, alpha polypeptide)
- CTNNB1 (catenin beta 1)
- DSG1 (desmoglein 1)
- DSG2 (desmoglein 2)
- DSG3 (desmoglein 3)
- EPCAM (epithelial cell adhesion molecule)
- FES (FES proto-oncogene, tyrosine kinase)
- GAN (gigaxonin)
- HOXC13 (homeobox C13)
- IDE (insulin degrading enzyme)
- INHA (inhibin subunit alpha)
- KIN (Kin17 DNA and RNA binding protein)
- KRT10 (keratin 10)
- KRT15 (keratin 15)
- KRT20 (keratin 20)
- LAT (linker for activation of T cells)
- LEF1 (lymphoid enhancer binding factor 1)
- MCC (MCC regulator of Wnt signaling pathway)
- MKI67 (marker of proliferation Ki-67)
- MLH1 (mutL homolog 1)
- MMP9 (matrix metallopeptidase 9)
- NODAL (nodal growth differentiation factor)
- NOTO (notochord homeobox)
- PALM (paralemmin)
- PCNA (proliferating cell nuclear antigen)
- SACS (sacsin molecular chaperone)
- SCD (stearoyl-CoA desaturase)
